TETRACAINE HYDROCHLORIDE
Homo sapiens, Harmonizome dataset DGIdb Drug Targets 2026

Link: https://dgidb.org/results?searchType=drug&searchTerms=TETRACAINE HYDROCHLORIDE
Set type: drug
Association: protein-drug associations by data aggregation and curation
Measurement: association by data aggregation

Genes (10):
SCN7A, SCN11A, SCN3A, SCN4A, SCN2A, SCN8A, SCN1A, SCN10A, SCN9A, SCN5A
